Human Inh L1 SST P4HA3
Homo sapiens, Enrichr library Allen Brain Atlas 10x scRNA 2021

Set type: marker genes of a cell type
Resource: https://portal.brain-map.org/

Up-regulated or higher (57):
TMBIM4, LOC105378775, LOC105379067, TAPT1, QSER1, CRY2, DACH2, SLC44A2, SLC7A2, COCH, DIS3L, GABRA5, TMCO1, STAT5B, ANKFN1, SLC67A2, VSTM2A, LOC105379081, STX3, RXRG, CHRNA4, SEC61G, TSHZ1, HDX, RPL36,
SYT17, OCA2, RPS13, FOXO1, IRF2BP2, LOC105379082, CARINH, HSPA13, TERF2, ADAM33, OLFM2, RGMB, RPL11, CDH4, RPL27, CCNH, NTN4, C1QTNF4, LOC105377043, SLCO5A1, PPFIA3, ERMARD, CALR, CNOT6, LOC101927613,
UHRF2, CREG1, ARID1A, PLPPR2, BCL9, LOC102723582, PRDM5

Down-regulated or lower (49):
- CTTNBP2 (cortactin binding protein 2)
- CPE (carboxypeptidase E)
- ESYT2 (extended synaptotagmin 2)
- SCAMP5 (secretory carrier membrane protein 5)
- SNPH (syntaphilin)
- HYCC2 (hyccin PI4KA lipid kinase complex subunit 2)
- FHIT (fragile histidine triad diadenosine triphosphatase)
- MTCL1 (microtubule crosslinking factor 1)
- ATP6V1C1 (ATPase H+ transporting V1 subunit C1)
- DNAJC7 (DnaJ heat shock protein family (Hsp40) member C7)
- HSPA12A (heat shock protein family A (Hsp70) member 12A)
- TAFA2 (TAFA chemokine like family member 2)
- NORAD (non-coding RNA activated by DNA damage)
- CD47 (CD47 molecule)
- OSBPL3 (oxysterol binding protein like 3)
- KIAA1217 (KIAA1217)
- NRSN1 (neurensin 1)
- GRIA3 (glutamate ionotropic receptor AMPA type subunit 3)
- ATRNL1 (attractin like 1)
- ARHGAP26 (Rho GTPase activating protein 26)
- WDPCP (WD repeat containing planar cell polarity effector)
- ME3 (malic enzyme 3)
- EFNA5 (ephrin A5)
- LDLRAD4 (low density lipoprotein receptor class A domain containing 4)
- EIF2AK2 (eukaryotic translation initiation factor 2 alpha kinase 2)
- SGSM1 (small G protein signaling modulator 1)
- WDR19 (WD repeat domain 19)
- APLP2 (amyloid beta precursor like protein 2)
- CIT (citron rho-interacting serine/threonine kinase)
- VSNL1 (visinin like 1)
- RAP1A (RAP1A, member of RAS oncogene family)
- SOX5 (SRY-box transcription factor 5)
- PPARGC1A (PPARG coactivator 1 alpha)
- EML6 (EMAP like 6)
- TMOD2 (tropomodulin 2)
- LONRF2 (LON peptidase N-terminal domain and ring finger 2)
- RSF1 (remodeling and spacing factor 1)
- RUNX1T1 (RUNX1 partner transcriptional co-repressor 1)
- FAM135B (family with sequence similarity 135 member B)
- SHTN1 (shootin 1)
- NCOR1 (nuclear receptor corepressor 1)
- MAP4K4 (mitogen-activated protein kinase kinase kinase kinase 4)
- SLC4A8 (solute carrier family 4 member 8)
- NR3C1 (nuclear receptor subfamily 3 group C member 1)
- SPECC1 (sperm antigen with calponin homology and coiled-coil domains 1)
- BCL11A (BCL11 transcription factor A)
- KATNBL1 (katanin regulatory subunit B1 like 1)
- TRIP11 (thyroid hormone receptor interactor 11)
- BBX (BBX high mobility group box domain containing)
